Organism: Homo sapiens
Source: ChEA3 tissue library, pancreas
Content: genes co-expressed with the factor in samples of this tissue

Co-expressed genes (300):
SERPINB5 LAMA3 SOX7 IL1A GPR87 RAB38 CTB-60B18.23 OTOP2 RHOD NECTIN1 P2RY2 S100A2 ATP5MC1P6 PCSK9 FGFBP1 DSG3 CLMB PORCN ADRB2 RP11-989E6.13 PIWIL1 ZBED2 JMJD7 KRT5 OR7E4P
RP11-885L14.1 ANO1 SULT1A4 AVPI1 HES2 LAMB3 AJUBA ACSL3 HNRNPA1P33 ITGA6 FERMT1 PACSIN3 FASN BLCAP NLRP3P1 FST KRT17P3 OR4C6 MICALL1 GBP6 RP11-1166P10.1 SLX1B AREG ACTG1P20 UPP1
RAET1G GJB5 RASSF10 SERPINB13 RAET1E TRAP1 CDK2AP2 DSC3 RP11-569G9.7 ARHGAP23 HAS3 MPZL2 YAP1 TMEM256-PLSCR3 LTB4R2 BNC1 PRSS36 RNF225 BCAR3 RPS2P2 CYP27B1 GJB3 DHCR7 RP11-281P11.1 KLHL35
TPD52L2 FAM25A ARHGEF4 HCAR2 RP11-64D22.5 SFN PKP1 RCOR1 LINC00431 SCEL CDH4 RP11-666O2.4 IER5 HAUS4 ITPK1 DLK2 CDC6 E2F7 KRT8P18 SNX5 ACTBP1 PEDS1-UBE2V1 CSAG2 CTD-2135J3.4 NUDT8
EGFR USH1G TMEM265 MEAK7 CNOT6LP1 CDCA4 CTC-518B2.8 DUSP4 DDB2 LIG1 CSTA TP63 RP11-122G18.7 RP11-1223D19.5 PAX7 MAGEA3 RCC2 C13orf42 F3 SPATS2 HMGA1 LHX5 RP11-1094M14.7 SIX4 OSBPL3
DCBLD2 TNFRSF10A TOP1 SUGT1P1 GSDMC TRAF7 NRG1 TCF19 RP11-486A14.1 DUSP10 ABCA12 KB-1683C8.1 MDFI RPL13AP2 RP11-1O7.1 SLCO1B1 THOC6 PLEK2 RP3-342P20.2 MOCOS UBE2I ZBTB12 LPAR1 DMRTA2 RP11-568A7.1
HNRNPUL1 RP11-51L5.1 RPS2 ING1 PRRC2A MAGEA1 TRIP6 DDX27 ARB2BP ST6GALNAC2 AMIGO2 THBD CNOT3 OR8R1P EEF1GP8 PGP ACSF2 TEDC2 IGKV1OR-3 CELSR1 BIK ACOT4 RPS2P35 CTD-2311A18.1 NKX2-4
KRT127P EEF1GP4 ARTN EPGN RBMS2 WNT7A PAGE3 ANXA8 FAM25C KRT78 DHRS9 SLC38A1 SULT1A2 RPL4P2 OR7E91P ISL2 CDCA7L ZFP64 PTGES SPIN4 FTSJ1 RP11-364L4.1 LAMC2 RP11-34P13.16 VGLL1
FBXW10B CDT1 RCE1 SUN3 ANKS6 RP11-5N19.3 CNN2 ERG28 HSD17B7P2 ZNF512B S100A16 RP11-40H20.5 RPS2P52 SLC1A5 HCFC1R1 REEP4 C11orf24 PGLYRP4 TMIE PPP1R14B RP5-890O15.3 TPBG AQP3 FJX1 FOXRED1
CCDC85C FADD RPS17P2 TBC1D2 AC013268.3 SART1 EN1 TNS4 GPR153 FAM86C2P C19orf48P FCRLB SPANXC PAQR7 TTLL12 XXBAC-BPG246D15.9 SPMIP9 IL18 BDNF THAP11 SCDP1 FOXM1 CAPN1 ZNF750 IL1B
EEF1GP5 GNA15 YBX1P2 TOMM40 CRABP2 MPRIP LAMA5 ATAD3A RALY LY6K ACSS2 CPNE1 ARHGAP40 MVD ULBP2 GAGE12F GAGE12G HTR7 FANCI RP11-452G18.2 ASIC1 GSDME RPS10P5 STYK1 YBX1P10
MYOF DDX12P TRIM16 OTX1 CDH3 GJB4 MRPS34 RPS2P6 KAZALD1 RP11-244F12.1 RP11-1072C15.1 PTHLH MYO19 RPS24P6 RP11-324J13.1 RPL22P11 CTD-2313D3.1 RP11-23E10.4 DUSP7 CREB3L4 FAT2 DHCR24 ZNF488 C8orf74 RPS11P5

Transcription factor: SOX15 (SRY-box transcription factor 15)
